Transcription factor: NME2 (NME/NM23 nucleoside diphosphate kinase 2)
Species: Homo sapiens
Database: ChEA3 tissue library, endocrine glands
Content: genes co-expressed with the factor in samples of this tissue

Co-expressed genes (299):
CTD-2116N17.1, GFER, OR7E38P, RP11-145E5.5, MAX, BEND3P1, RPS10, ULK4P3, GPN1, CBR3, CTDNEP1, DUXAP9, FGF14, SUV39H1, MRPL36, ATG101, BDNF, RCN1, KCTD11, CALM1, FSIP1, ODF2, ULK4P2, DONSON, EYA4,
SELENON, CALCB, EMP3, TOMM40, EEF2KMT, CCNQ, PLA2G15, MTLN, C6orf47, NUDT14, C3orf80, PRIM2, MBLAC1, TSLP, NBPF15, DUXAP8, SPTLC1P1, FKBP4, GOLGA2P10, OBI1, CSPG4, IL6, PSMD8, CDK2AP1, SERPINH1,
ADAM20P1, NOMO2, AK4, C1QTNF9B, FAM86C1P, TMED6, THSD1, PPP3CC, TTC4, CDC42EP3, CTTNBP2NL, RP11-15H20.8, RIOX1, MED8, CDK2, ZNF267, BMS1, MGAT2, CAPN5, MYG1, MCM5, CSNK1A1, SEC22B, RP11-213G2.1, SLC25A1P5,
GNPNAT1, MAD2L2, DCAF8L2, IMPA1, RCC2, SPDYE1, RNF26, RP11-81A22.5, VMA12, ALX3, FADD, RP3-461F17.3, CSPG4P10, AC093724.2, RCN1P2, CASP8AP2, STARD5, FAM187A, REP15, C16orf46, RP11-146B14.1, ERVK3-1, AHCY, ACOT6, RP11-453E17.3,
CSNK2A1, LARP6, RP11-15B24.3, CH17-478G19.2, PABPC4, AC018804.6, SF3A2, CD99P1, POLDIP2, STRIP1, ULK4P1, RCC1L, RP11-403P17.5, EAF1, POLR1H, CHSY3, ST7, RP11-274B21.2, HCG22, AC023908.1, ERLEC1P1, GOLGA2P7, MNAT1, CSPG4P11, MAFA,
TLCD3A, AC011043.1, ZNF787, SPOPL, PPP1R9B, H1-10, ZCCHC18, C21orf91, IGHE, SPDYE6, PPP1R2, LA16C-306E5.2, GS1-259H13.13, ZNF761, MRPL35, PDPK2P, BCL7C, TMEM191A, UCHL3, THAP3, GPR55, RNF32, TUBA3C, LYPD8, CADM3,
RUSC1, ZBTB32, ASCL5, RPSAP41, RP11-611O2.3, ACSM4, RPL35, MID1IP1, DAGLA, YTHDF3, RPL23AP1, AC098826.5, EDC4, MAL2, PHB1, SMURF2P1, ATAD3A, ABHD16A, THBS3, MMP12, GARS1, CDIPTOSP, CH17-472G23.1, MRPS31P4, ANKFN1,
SAA2-SAA4, CDR1, RP11-55J15.2, RP11-903H12.5, TP53TG3, ALDH3B1, RP5-905H7.10, HSPA14, MTRF1L, RNF2P1, RP11-1223D19.2, TPTE, PRKRA, CATSPERZ, FOXC1, RP11-340E6.1, SCAMP1, DIPK1B, PTCHD3P1, CYP4F25P, CTD-2666L21.1, RP11-27I1.4, C5orf67, DDN, RP11-262H14.11,
PFN1P3, LRCOL1, VPS11, ADO, CFAP47, PFN1P6, GREP1, AC131097.4, ANKRD18B, TEX21P, RAB28P5, RP11-794P6.2, NUPR2, RP11-551L14.8, OR10R3P, DEFB109D, CALML3, MYBPH, KLRA1P, XXBAC-BPG32J3.20, SERTM2, COXFA4L3, ST3GAL1P1, PPP1R2B, AMMECR1L,
ZNF410, RP11-402G3.3, ANKRD62P1, CTD-2547E10.6, API5, TRGV2, C16orf82, RP5-937E21.8, RP11-343C2.7, MCHR2, ZNF705EP, ADAM7, CXorf51B, ZNF705A, TSSK1B, RP11-100G15.10, DERL1, NBPF5P, SLC25A24P1, RP1-172N19.1, MOB1A, PARP4P3, ANG, XX-FW81066F1.2, RP11-23J9.6,
GAPDH, TUBA3D, BMS1P21, HSFY2, UBE2E1, BATF3, AC096579.13, OR2C3, ADAM21, SLC30A5, MT1X, RP11-322N21.2, AC090958.5, HCG27, RP11-204M4.2, UGT2B17, ARK2N, TRBV27, MRPL35P3, FAM91A1, RP11-84A14.6, CLIC4, RP11-369J21.13, RRN3, EXOSC10,
ELOA, LDC1P, AGAP10P, FXYD6-FXYD2, FAM236A, RP11-392E22.5, RP11-249L12.1, RNASE4, SMURF1, DEFB109B, RP11-495P10.10, CMTM2, RP11-303G3.6, IFITM4P, AC027682.1, RNY4P13, HAPSTR1, CCDC179, BMS1P3, BP-2171C21.2, ATE1OSP, RP11-322E11.6, AC010642.2, MICE
